Set: MSTO211H
Species: Homo sapiens
Database: Harmonizome dataset CCLE Cell Line Gene Expression Profiles
Description: Human mesothelioma cell line; established from the pleural effusion of a 62-year-old Caucasian man with mesothelioma (malignant biphasic) who did not have any prior therapy. (BRENDA Tissue and Enzyme Source Ontology, BTO_0002425)
Set type: cell line
Association: gene-cell line associations by differential expression of gene across cell lines
Measurement: gene expression by microarray

High expression (152):
ZNF23, SERPINB2, ESM1, PVT1, KATNB1, CFAP20, OTUD4, POLR3G, NAE1, C6orf58, ADAMTS6, KARS1, ARHGAP24, LOC257396, IGF2BP2-AS1, NUP93, IL1B, ECI2, CXCL3, DNAJA2, MOK, TMEM231, PTCD2, ZNF19, NR3C2,
POLR2C, EPG5, NOB1, TXNL4B, UBC, PTX3, CLDN11, GFM2, FEZ2, PPID, NUDT6, HOXB4, FIG4, PSG11, KLHL40, ATXN3L, IL31RA, NOP14-AS1, VPS4A, CCDC33, RIPOR1, ODC1, SPATS2, NETO1, PICSAR,
SF3B3, FBXL13, PART1, HEATR3, ARC, CYLD, CIAO2B, DCST2, NAGS, OGFOD1, WDR12, FGF2, DDX19A, ACO1, NIP7, UBE2F, DDX10, PSMD7, NPTX1, RSPRY1, CXCL2, SLC7A6OS, MME, PDE4DIP, HOXD-AS2,
LONP2, WDR59, GRPEL1, STRAP, CSNK2A2, DIMT1, CNOT1, EVC2, CHD9, TEX10, LOC100506172, BOD1L1, DGUOK, LAMA4, SGCZ, ARHGEF28, GADD45A, CNEP1R1, UTP4, CSF3, PGM2, GOT2, BTBD8, OR2L13, AFG2A,
USB1, IST1, POLR3B, EQTN, AOX1, HOXC8, ECHDC1, CCDC181, KRTAP4-9, CCT4, AKTIP, HNRNPA3P1, TYW3, SP100, NMT2, MAS1, GFOD2, MSANTD3, PDPR, METTL8, HSD17B1, PROK1, LOC100505797, MAP9, TRAP1,
GJD2, CFAP69, NAV3, HSF1, NPHP1, REG1B, SKIC3, IL32, CYP11A1, ZNF391, MAPKAP1, IL12A, DHODH, ZNF587B, THRA, PRMT7, DNPEP, IL22RA2, SEMA3D, IL1A, PRDM4, TRHDE, TIE1, ASCC3, SHCBP1,
PHKB, RLIG1

Low expression (99):
- KATNA1 (katanin catalytic subunit A1)
- GINM1 (glycosylated integral membrane protein 1)
- ZFYVE19 (zinc finger FYVE-type containing 19)
- BTC (betacellulin)
- NAGA (alpha-N-acetylgalactosaminidase)
- PEDS1 (plasmanylethanolamine desaturase 1)
- ADAMTSL5 (ADAMTS like 5)
- PLOD1 (procollagen-lysine,2-oxoglutarate 5-dioxygenase 1)
- POPDC1-AS1 (POPDC1 antisense RNA 1)
- ZNF410 (zinc finger protein 410)
- SPATA25 (spermatogenesis associated 25)
- CR1L (complement C3b/C4b receptor 1 like)
- LOC148696 (uncharacterized LOC148696)
- ACSM1 (acyl-CoA synthetase medium chain family member 1)
- PADI3 (peptidyl arginine deiminase 3)
- SNTG1 (syntrophin gamma 1)
- PSEN1 (presenilin 1)
- ALX3 (ALX homeobox 3)
- SERPINA6 (serpin family A member 6)
- STAG1 (STAG1 cohesin complex component)
- ZNF778 (zinc finger protein 778)
- LOC100506813
- RAB14 (RAB14, member RAS oncogene family)
- RARRES2 (retinoic acid receptor responder 2)
- CENPBD1P (CENPB DNA-binding domain containing 1, pseudogene)
- TMEM87A (transmembrane protein 87A)
- SUPT5H (SPT5 homolog, DSIF elongation factor subunit)
- NCOA5 (nuclear receptor coactivator 5)
- LCOR (ligand dependent nuclear receptor corepressor)
- KIF25 (kinesin family member 25)
- PLAA (phospholipase A2 activating protein)
- MDGA2 (MAM domain containing glycosylphosphatidylinositol anchor 2)
- FBXO46 (F-box protein 46)
- KRT27 (keratin 27)
- LTA (lymphotoxin alpha)
- CHCT1 (CHD1 helical C-terminal domain containing 1)
- MCF2L2 (MCF.2 cell line derived transforming sequence-like 2)
- EYA2 (EYA transcriptional coactivator and phosphatase 2)
- GRIN2D (glutamate ionotropic receptor NMDA type subunit 2D)
- ECH1 (enoyl-CoA hydratase 1)
- SHOC2 (SHOC2 leucine rich repeat scaffold protein)
- DRC10 (dynein regulatory complex subunit 10)
- ABCD2 (ATP binding cassette subfamily D member 2)
- SELE (selectin E)
- CREG1 (cellular repressor of E1A stimulated genes 1)
- ZNF628 (zinc finger protein 628)
- TMPRSS12 (transmembrane serine protease 12)
- NANOS3 (nanos C2HC-type zinc finger 3)
- GPR162 (G protein-coupled receptor 162)
- PGBD2 (piggyBac transposable element derived 2)
- ZNF688 (zinc finger protein 688)
- DAOA-AS1 (DAOA antisense RNA 1)
- ATP13A5 (ATPase 13A5)
- ZBTB1 (zinc finger and BTB domain containing 1)
- RIBC1 (RIB43A domain with coiled-coils 1)
- PRTN3 (proteinase 3)
- CYP4F2 (cytochrome P450 family 4 subfamily F member 2)
- THAP7-AS1 (THAP7 antisense RNA 1)
- FLJ35816
- RAD21-AS1 (RAD21 antisense RNA 1)
- CCL28 (C-C motif chemokine ligand 28)
- XPNPEP3 (X-prolyl aminopeptidase 3)
- SLC39A9 (solute carrier family 39 member 9)
- LOC388942
- IP6K3 (inositol hexakisphosphate kinase 3)
- KRTAP13-1 (keratin associated protein 13-1)
- GPR83 (G protein-coupled receptor 83)
- EPCIP-AS1 (EPCIP antisense RNA 1)
- BORCS7 (BLOC-1 related complex subunit 7)
- PRR18 (proline rich 18)
- SELP (selectin P)
- ZFP57 (ZFP57 zinc finger protein)
- F9 (coagulation factor IX)
- ALG12 (ALG12 alpha-1,6-mannosyltransferase)
- PCDHA5 (protocadherin alpha 5)
- SFTPA2 (surfactant protein A2)
- TMEM204 (transmembrane protein 204)
- SIRT2 (sirtuin 2)
- CLRN3 (clarin 3)
- SVIL (supervillin)
- APOD (apolipoprotein D)
- KRT14 (keratin 14)
- TLE3 (TLE family member 3, transcriptional corepressor)
- CXCL9 (C-X-C motif chemokine ligand 9)
- EIF2AK3 (eukaryotic translation initiation factor 2 alpha kinase 3)
- LOC283887
- FOXN3 (forkhead box N3)
- BRD1 (bromodomain containing 1)
- TPH1 (tryptophan hydroxylase 1)
- GID8 (GID complex subunit 8 homolog)
- KRTCAP2 (keratinocyte associated protein 2)
- ARL6IP1 (ARL6 interacting reticulophagy regulator 1)
- RCOR3 (REST corepressor 3)
- LILRP2 (leukocyte immunoglobulin-like receptor pseudogene 2)
- CDH11 (cadherin 11)
- FAM3D (FAM3 metabolism regulating signaling molecule D)
- SSR1 (signal sequence receptor subunit 1)
- CPNE1 (copine 1)
- YTHDF1 (YTH N6-methyladenosine RNA binding protein F1)
